Organism: Homo sapiens
Source: Enrichr library Orphanet Augmented 2021
Set type: genes associated with a disease
Resource: http://www.orphadata.org/

Genes (105):
- MXRA7 (matrix remodeling associated 7)
- CACNA2D1 (calcium voltage-gated channel auxiliary subunit alpha2delta 1)
- SERTAD4 (SERTA domain containing 4)
- ZFHX4 (zinc finger homeobox 4)
- CALD1 (caldesmon 1)
- HAS2 (hyaluronan synthase 2)
- AFAP1 (actin filament associated protein 1)
- MMP16 (matrix metallopeptidase 16)
- PDGFRA (platelet derived growth factor receptor alpha)
- COL4A1 (collagen type IV alpha 1 chain)
- BMPER (BMP binding endothelial regulator)
- TENM3 (teneurin transmembrane protein 3)
- LAMA4 (laminin subunit alpha 4)
- CLMP (CXADR like cell adhesion molecule)
- BOC (BOC cell adhesion associated, oncogene regulated)
- FGF14 (fibroblast growth factor 14)
- TEAD1 (TEA domain transcription factor 1)
- FLNC (filamin C)
- GLI2 (GLI family zinc finger 2)
- DDR2 (discoidin domain receptor tyrosine kinase 2)
- PDE1C (phosphodiesterase 1C)
- SCG2 (secretogranin II)
- MAB21L1 (mab-21 like 1)
- FERMT2 (FERM domain containing kindlin 2)
- CDH11 (cadherin 11)
- MARCHF4 (membrane associated ring-CH-type finger 4)
- SEMA6D (semaphorin 6D)
- KCTD16 (potassium channel tetramerization domain containing 16)
- DPYSL3 (dihydropyrimidinase like 3)
- COL1A2 (collagen type I alpha 2 chain)
- RUNX1T1 (RUNX1 partner transcriptional co-repressor 1)
- PTPN21 (protein tyrosine phosphatase non-receptor type 21)
- LOX (lysyl oxidase)
- PCDH18 (protocadherin 18)
- FGF2 (fibroblast growth factor 2)
- FHOD3 (formin homology 2 domain containing 3)
- COL11A1 (collagen type XI alpha 1 chain)
- TNC (tenascin C)
- TMEM35A (transmembrane protein 35A)
- SFRP1 (secreted frizzled related protein 1)
- RNF150 (ring finger protein 150)
- DKK3 (dickkopf Wnt signaling pathway inhibitor 3)
- GPR161 (G protein-coupled receptor 161)
- RGS4 (regulator of G protein signaling 4)
- EDNRA (endothelin receptor type A)
- EDIL3 (EGF like and discoidin domains 3)
- PYGO1 (pygopus family PHD finger 1)
- EML1 (EMAP like 1)
- SCHIP1 (schwannomin interacting protein 1)
- SLIT3 (slit guidance ligand 3)
- POPDC1 (popeye domain cAMP effector 1)
- GDNF (glial cell derived neurotrophic factor)
- ANK2 (ankyrin 2)
- CPT1C (carnitine palmitoyltransferase 1C)
- EDN3 (endothelin 3)
- NAV1 (neuron navigator 1)
- MYO1H (myosin IH)
- PARVA (parvin alpha)
- LAMB1 (laminin subunit beta 1)
- FBN1 (fibrillin 1)
- ANGPTL2 (angiopoietin like 2)
- DENND2B (DENN domain containing 2B)
- THY1 (Thy-1 cell surface antigen)
- KIAA1549L (KIAA1549 like)
- ENAH (ENAH actin regulator)
- ANTXR1 (ANTXR cell adhesion molecule 1)
- SERPINE2 (serpin family E member 2)
- BNC2 (basonuclin zinc finger protein 2)
- PTN (pleiotrophin)
- CCDC80 (coiled-coil domain containing 80)
- FBLN1 (fibulin 1)
- MEIS3 (Meis homeobox 3)
- SLIT2 (slit guidance ligand 2)
- PLCB4 (phospholipase C beta 4)
- DZIP1 (DAZ interacting zinc finger protein 1)
- PRRX1 (paired related homeobox 1)
- NTM (neurotrimin)
- ADAMTSL1 (ADAMTS like 1)
- TCEAL7 (transcription elongation factor A like 7)
- FBXL7 (F-box and leucine rich repeat protein 7)
- ST8SIA2 (ST8 alpha-N-acetyl-neuraminide alpha-2,8-sialyltransferase 2)
- MAP1B (microtubule associated protein 1B)
- COL4A2 (collagen type IV alpha 2 chain)
- FSTL1 (follistatin like 1)
- BDNF (brain derived neurotrophic factor)
- NALF1 (NALCN channel auxiliary factor 1)
- RBMS3 (RNA binding motif single stranded interacting protein 3)
- COL12A1 (collagen type XII alpha 1 chain)
- KIRREL1 (kirre like nephrin family adhesion molecule 1)
- LRCH2 (leucine rich repeats and calponin homology domain containing 2)
- DENND2A (DENN domain containing 2A)
- FMN2 (formin 2)
- TPM1 (tropomyosin 1)
- PHOX2B (paired like homeobox 2B)
- TRPC4 (transient receptor potential cation channel subfamily C member 4)
- FAT4 (FAT atypical cadherin 4)
- COL5A2 (collagen type V alpha 2 chain)
- BICC1 (BicC family RNA binding protein 1)
- RBFOX2 (RNA binding fox-1 homolog 2)
- PRKG1 (protein kinase cGMP-dependent 1)
- ADAMTS12 (ADAM metallopeptidase with thrombospondin type 1 motif 12)
- PAPPA (pappalysin 1)
- COL3A1 (collagen type III alpha 1 chain)
- SNAI2 (snail family transcriptional repressor 2)
- PDZRN3 (PDZ domain containing ring finger 3)

Gene list: Ondine syndrome ORPHA:661
